Organism: Xenopus tropicalis
Source: Alliance of Genome Resources disease annotations
Evidence codes: IEA electronic annotation

Associated genes (7):
- LOC101731793 (uromodulin): implicated via orthology, IEA based on UMOD (Hsa)
- LOC116407732 (uromodulin-like): implicated via orthology, IEA based on UMOD (Hsa)
- LOC116407809 (uncharacterized LOC116407809): implicated via orthology, IEA based on UMOD (Hsa)
- LOC116407810 (uromodulin-like): implicated via orthology, IEA based on UMOD (Hsa)
- LOC116407811: implicated via orthology, IEA based on UMOD (Hsa)
- LOC116407812 (uromodulin-like): implicated via orthology, IEA based on UMOD (Hsa)
- umod.3 (uromodulin (uromucoid, Tamm-Horsfall glycoprotein), gene 3): implicated via orthology, IEA based on UMOD (Hsa)

Disease: autosomal dominant tubulointerstitial kidney disease 1
An autosomal dominant tubulointerstitial kidney disease characterized by elevated serum uric acid (hyperuricemia) due to low fractional excretion of uric acid, defective urinary concentrating ability, 'bland' urinary sediment, and progression to end-stage renal failure that has material basis in heterozygous mutation in the gene encoding uromodulin on chromosome 16p12.
Identifier: DOID:0061122
Synonyms: ADMCKD2; ADTKD1; familial gout-kidney disease; familial gouty nephropathy; familial juvenile gouty nephropathy; Familial Juvenile Hyperuricemic Nephropathy 1
Parent terms: is a autosomal dominant tubulointerstitial kidney disease; is a gout; is a cystic kidney disease
